microRNA set: mir-142
Organism: Rattus norvegicus
Source: miEAA, miRBase Family precursor

microRNAs (1):
rno-mir-142
